Organism: Homo sapiens
Source: MSigDB 2026.2.Hs, GO biological process

Members (6):
ARG2, HAVCR2, PIM1, SPINK5, MAPKBP1, MIR181B1

Gene list: GOBP_NEGATIVE_REGULATION_OF_DEFENSE_RESPONSE_TO_BACTERIUM
negative regulation of defense response to bacterium
Exact source: GO:1900425
